retinal CTD 00006694
Homo sapiens, Enrichr library DSigDB

Set type: genes related to a drug: targets, kinase assay hits, perturbation signatures and literature links
Resource: http://tanlab.ucdenver.edu/DSigDB/DSigDBv1.0/

Genes (28):
- MAPT (microtubule associated protein tau)
- NR1I2 (nuclear receptor subfamily 1 group I member 2)
- ALDH2 (aldehyde dehydrogenase 2 family member)
- RDH12 (retinol dehydrogenase 12)
- CXCL8 (C-X-C motif chemokine ligand 8)
- CYP19A1 (cytochrome P450 family 19 subfamily A member 1)
- PPARG (peroxisome proliferator activated receptor gamma)
- NR1H4 (nuclear receptor subfamily 1 group H member 4)
- SDR16C5 (short chain dehydrogenase/reductase family 16C member 5)
- HBEGF (heparin binding EGF like growth factor)
- PPARD (peroxisome proliferator activated receptor delta)
- RBP1 (retinol binding protein 1)
- AKR1B10 (aldo-keto reductase family 1 member B10)
- RPE65 (retinoid isomerohydrolase RPE65)
- AKR1B1 (aldo-keto reductase family 1 member B)
- ADH1B (alcohol dehydrogenase 1B (class I), beta polypeptide)
- AKR1C3 (aldo-keto reductase family 1 member C3)
- NFE2L2 (NFE2 like bZIP transcription factor 2)
- OPN1LW (opsin 1, long wave sensitive)
- ALDH1A1 (aldehyde dehydrogenase 1 family member A1)
- AREG (amphiregulin)
- PPARGC1A (PPARG coactivator 1 alpha)
- ALB (albumin)
- ESR1 (estrogen receptor 1)
- ALDH1A3 (aldehyde dehydrogenase 1 family member A3)
- CYP26A1 (cytochrome P450 family 26 subfamily A member 1)
- AR (androgen receptor)
- BTC (betacellulin)
